Signature: Leukemia_Sanchez-Guijo08_41genes
Species: Homo sapiens
Database: GeneSigDB
Description: SuppTable2i Genes involved in proliferation/apoptosis
Tissue: Leukemia
Study organism: Human
Platform: affy_U133A
Source paper: PMID 18722011, SuppTable2i1

Genes (40):
APBB2, BIN3, CDC42, CDK11A, CENPE, CGRRF1, CIDEB, CISH, CPAP, CUL4A, CUL5, DNAJA3, DNPH1, DRC4, E2F4, ESPL1, FOSB, FOXO3, GAS2L1, GAS6, GTSE1, ING2, ING3, KHDRBS1, LRBA,
MIR765, MOS, MYH11, NF1, PML, PPBP, PPM1D, PTMS, PTN, RAD9A, RB1CC1, RECK, SEPTIN11, UMOD, ZW10
